microRNA set: histone binding (GO:0042393)
Species: Homo sapiens
Database: miEAA, GO Annotations indirect mature

microRNAs (1614):
hsa-miR-6838-5p, hsa-miR-1248, hsa-miR-200b-5p, hsa-miR-138-2-3p, hsa-miR-652-3p, hsa-miR-4742-3p, hsa-miR-26a-2-3p, hsa-miR-6124, hsa-miR-6822-3p, hsa-miR-495-3p, hsa-miR-548ae-5p, hsa-miR-4999-5p, hsa-miR-6804-5p, hsa-miR-6516-3p, hsa-miR-5693, hsa-miR-4439, hsa-miR-3672, hsa-miR-644a, hsa-miR-660-5p, hsa-miR-559, hsa-miR-105-5p, hsa-miR-4302, hsa-miR-6776-3p, hsa-miR-1269b, hsa-miR-144-3p,
hsa-miR-6757-3p, hsa-miR-6894-5p, hsa-miR-106b-3p, hsa-miR-4798-3p, hsa-miR-29c-3p, hsa-miR-6778-5p, hsa-miR-4530, hsa-miR-5581-3p, hsa-miR-5190, hsa-miR-107, hsa-miR-1227-5p, hsa-miR-1976, hsa-miR-520e-3p, hsa-miR-8065, hsa-miR-4437, hsa-miR-6718-5p, hsa-miR-605-5p, hsa-miR-5000-3p, hsa-miR-5087, hsa-miR-6805-3p, hsa-miR-4700-5p, hsa-miR-548x-3p, hsa-miR-570-3p, hsa-miR-4803, hsa-miR-1296-5p,
hsa-miR-548a-3p, hsa-miR-1298-3p, hsa-miR-4684-3p, hsa-miR-19a-3p, hsa-miR-1197, hsa-miR-4722-5p, hsa-miR-4729, hsa-miR-4714-5p, hsa-miR-183-5p, hsa-miR-6751-3p, hsa-let-7g-5p, hsa-miR-4531, hsa-miR-92a-2-5p, hsa-miR-890, hsa-miR-1278, hsa-miR-526b-3p, hsa-miR-6783-5p, hsa-miR-5582-3p, hsa-miR-4716-5p, hsa-miR-4743-3p, hsa-miR-431-5p, hsa-miR-6895-3p, hsa-miR-4520-3p, hsa-miR-491-3p, hsa-miR-629-3p,
hsa-miR-195-5p, hsa-miR-1206, hsa-miR-5580-5p, hsa-miR-891a-3p, hsa-miR-4726-5p, hsa-miR-6825-5p, hsa-miR-4632-3p, hsa-miR-6749-3p, hsa-miR-586, hsa-miR-603, hsa-miR-8058, hsa-miR-4662a-5p, hsa-miR-24-3p, hsa-miR-4701-3p, hsa-miR-6837-5p, hsa-miR-4316, hsa-miR-548o-3p, hsa-miR-4671-5p, hsa-miR-1199-5p, hsa-miR-499b-3p, hsa-miR-676-5p, hsa-miR-655-5p, hsa-miR-4282, hsa-miR-135a-3p, hsa-miR-520b-3p,
hsa-miR-6885-3p, hsa-miR-6073, hsa-miR-346, hsa-miR-1260a, hsa-miR-494-3p, hsa-miR-3613-5p, hsa-miR-6860, hsa-miR-6766-5p, hsa-miR-3200-3p, hsa-miR-5197-3p, hsa-miR-449c-5p, hsa-miR-215-5p, hsa-miR-1306-5p, hsa-miR-6741-5p, hsa-miR-4715-3p, hsa-miR-3688-5p, hsa-miR-646, hsa-miR-125a-5p, hsa-miR-4772-3p, hsa-miR-4775, hsa-miR-6742-3p, hsa-miR-4659b-3p, hsa-miR-6893-3p, hsa-miR-6129, hsa-miR-127-5p,
hsa-miR-450b-5p, hsa-miR-582-5p, hsa-miR-6722-3p, hsa-miR-4793-3p, hsa-miR-616-3p, hsa-miR-223-3p, hsa-miR-205-5p, hsa-miR-4740-3p, hsa-miR-575, hsa-miR-610, hsa-miR-6761-5p, hsa-miR-4427, hsa-miR-4257, hsa-miR-551b-5p, hsa-miR-6772-3p, hsa-miR-3650, hsa-miR-3925-3p, hsa-miR-490-5p, hsa-miR-574-3p, hsa-miR-3675-3p, hsa-miR-4640-5p, hsa-miR-4786-3p, hsa-miR-101-3p, hsa-miR-544a, hsa-miR-215-3p,
hsa-miR-3150b-3p, hsa-miR-187-5p, hsa-miR-548t-3p, hsa-miR-6760-5p, hsa-miR-873-5p, hsa-miR-338-3p, hsa-miR-3189-3p, hsa-miR-548az-3p, hsa-miR-4482-3p, hsa-miR-4701-5p, hsa-miR-4324, hsa-miR-2115-3p, hsa-miR-548as-5p, hsa-miR-483-3p, hsa-miR-218-5p, hsa-miR-3185, hsa-miR-7977, hsa-miR-556-3p, hsa-miR-7111-5p, hsa-miR-5588-3p, hsa-miR-376b-3p, hsa-miR-516a-3p, hsa-miR-4747-3p, hsa-miR-4423-3p, hsa-miR-181d-5p,
hsa-miR-4314, hsa-miR-29b-2-5p, hsa-miR-3609, hsa-miR-6758-3p, hsa-miR-6507-3p, hsa-miR-5187-5p, hsa-miR-5696, hsa-miR-3652, hsa-miR-675-5p, hsa-miR-4667-3p, hsa-let-7e-5p, hsa-miR-374b-3p, hsa-miR-548ao-5p, hsa-miR-6787-3p, hsa-miR-4421, hsa-miR-145-5p, hsa-miR-195-3p, hsa-miR-548i, hsa-miR-6801-5p, hsa-miR-3654, hsa-miR-6819-5p, hsa-miR-199a-5p, hsa-miR-338-5p, hsa-miR-937-5p, hsa-miR-6823-3p,
hsa-miR-4510, hsa-miR-3140-5p, hsa-miR-4771, hsa-miR-4649-3p, hsa-miR-508-5p, hsa-miR-519a-3p, hsa-miR-548c-3p, hsa-miR-190a-3p, hsa-miR-4693-3p, hsa-miR-92a-3p, hsa-miR-3619-3p, hsa-miR-542-3p, hsa-miR-1322, hsa-miR-503-3p, hsa-miR-423-5p, hsa-miR-335-5p, hsa-miR-142-5p, hsa-miR-4534, hsa-miR-5690, hsa-miR-29a-3p, hsa-miR-616-5p, hsa-miR-627-5p, hsa-miR-7856-5p, hsa-miR-548ar-3p, hsa-miR-7156-3p,
hsa-miR-19b-3p, hsa-miR-140-5p, hsa-miR-3646, hsa-miR-3934-5p, hsa-miR-4515, hsa-miR-6763-3p, hsa-miR-6756-5p, hsa-miR-1255b-5p, hsa-miR-6893-5p, hsa-miR-371b-3p, hsa-miR-744-5p, hsa-miR-561-5p, hsa-miR-548g-3p, hsa-miR-1537-5p, hsa-miR-411-3p, hsa-miR-5590-5p, hsa-miR-6079, hsa-miR-2054, hsa-miR-4723-5p, hsa-miR-26a-5p, hsa-miR-4691-3p, hsa-miR-3159, hsa-miR-6083, hsa-miR-6501-5p, hsa-miR-3132,
hsa-miR-6762-3p, hsa-miR-3190-3p, hsa-miR-4469, hsa-miR-7854-3p, hsa-miR-4433b-5p, hsa-miR-98-5p, hsa-miR-6809-3p, hsa-miR-5699-5p, hsa-miR-3192-5p, hsa-miR-6858-5p, hsa-miR-23c, hsa-miR-579-3p, hsa-miR-548ap-3p, hsa-miR-522-5p, hsa-miR-7850-5p, hsa-miR-4310, hsa-miR-4772-5p, hsa-miR-34a-5p, hsa-miR-297, hsa-miR-9-3p, hsa-miR-103a-3p, hsa-miR-1276, hsa-miR-500b-3p, hsa-miR-591, hsa-miR-4528,
hsa-miR-6504-3p, hsa-miR-501-5p, hsa-miR-548ay-3p, hsa-miR-3714, hsa-miR-3138, hsa-miR-6730-3p, hsa-miR-609, hsa-miR-6746-3p, hsa-miR-5691, hsa-miR-4653-5p, hsa-miR-3613-3p, hsa-miR-3170, hsa-miR-581, hsa-miR-378g, hsa-miR-132-3p, hsa-miR-4745-3p, hsa-miR-6817-3p, hsa-miR-548aq-5p, hsa-miR-4778-3p, hsa-miR-8085, hsa-miR-2114-3p, hsa-miR-4793-5p, hsa-miR-4468, hsa-miR-7113-5p, hsa-miR-3202,
hsa-miR-5692b, hsa-miR-206, hsa-miR-5699-3p, hsa-miR-1228-3p, hsa-miR-6778-3p, hsa-miR-203b-5p, hsa-miR-6892-3p, hsa-miR-5008-3p, hsa-miR-137-3p, hsa-miR-5703, hsa-miR-4734, hsa-miR-181a-5p, hsa-miR-940, hsa-miR-6856-3p, hsa-miR-548w, hsa-miR-7159-3p, hsa-miR-4270, hsa-miR-4464, hsa-miR-3972, hsa-miR-670-3p, hsa-miR-518a-5p, hsa-miR-518c-5p, hsa-miR-1234-3p, hsa-miR-3144-3p, hsa-miR-4662b,
hsa-miR-302b-5p, hsa-miR-1256, hsa-miR-5579-5p, hsa-miR-617, hsa-miR-6839-3p, hsa-miR-7160-3p, hsa-miR-4795-5p, hsa-miR-548at-5p, hsa-miR-454-3p, hsa-miR-3614-5p, hsa-miR-1202, hsa-miR-3182, hsa-miR-548ad-5p, hsa-miR-6855-3p, hsa-miR-1914-3p, hsa-miR-4441, hsa-miR-6125, hsa-miR-1468-3p, hsa-miR-7849-3p, hsa-miR-6499-5p, hsa-miR-3612, hsa-miR-4644, hsa-miR-302c-5p, hsa-miR-302b-3p, hsa-miR-548d-3p,
hsa-miR-555, hsa-miR-490-3p, hsa-miR-6870-5p, hsa-miR-4756-3p, hsa-let-7c-5p, hsa-miR-6857-3p, hsa-miR-548l, hsa-miR-512-3p, hsa-miR-130a-3p, hsa-miR-613, hsa-miR-337-3p, hsa-miR-4652-5p, hsa-miR-6845-3p, hsa-miR-4261, hsa-miR-4436b-3p, hsa-miR-497-3p, hsa-miR-4323, hsa-miR-6832-3p, hsa-miR-4301, hsa-miR-5586-3p, hsa-miR-4732-5p, hsa-miR-3160-3p, hsa-miR-3150a-3p, hsa-miR-4659a-3p, hsa-miR-365b-5p,
hsa-miR-454-5p, hsa-miR-520d-5p, hsa-miR-1233-5p, hsa-miR-3924, hsa-miR-223-5p, hsa-miR-34c-5p, hsa-miR-186-5p, hsa-miR-6512-5p, hsa-miR-328-3p, hsa-miR-424-5p, hsa-miR-4271, hsa-miR-151a-5p, hsa-miR-5587-5p, hsa-miR-3616-3p, hsa-miR-32-5p, hsa-miR-3621, hsa-miR-497-5p, hsa-miR-2355-5p, hsa-miR-4764-3p, hsa-miR-1294, hsa-miR-4294, hsa-miR-7106-5p, hsa-miR-5003-3p, hsa-miR-4750-5p, hsa-miR-221-3p,
hsa-miR-8064, hsa-miR-548aj-5p, hsa-miR-326, hsa-miR-369-3p, hsa-miR-100-3p, hsa-miR-4428, hsa-miR-4804-3p, hsa-miR-154-3p, hsa-miR-3194-3p, hsa-miR-520a-3p, hsa-miR-99a-5p, hsa-miR-340-5p, hsa-miR-409-5p, hsa-miR-301b-5p, hsa-miR-122-5p, hsa-miR-4264, hsa-miR-153-5p, hsa-miR-6134, hsa-miR-6777-3p, hsa-miR-4707-5p, hsa-miR-2467-5p, hsa-miR-5584-5p, hsa-miR-6513-5p, hsa-miR-125b-2-3p, hsa-miR-2113,
hsa-miR-4293, hsa-miR-501-3p, hsa-miR-652-5p, hsa-miR-505-3p, hsa-miR-6864-3p, hsa-miR-520c-5p, hsa-miR-526a-5p, hsa-miR-4263, hsa-miR-5682, hsa-miR-4767, hsa-miR-26a-1-3p, hsa-miR-548o-5p, hsa-miR-7843-5p, hsa-miR-574-5p, hsa-miR-4632-5p, hsa-miR-6746-5p, hsa-miR-4262, hsa-miR-4634, hsa-miR-4495, hsa-miR-514b-5p, hsa-miR-3162-3p, hsa-miR-106a-3p, hsa-miR-4646-3p, hsa-miR-6735-5p, hsa-miR-4779,
hsa-miR-6511a-3p, hsa-miR-532-3p, hsa-miR-21-5p, hsa-miR-17-3p, hsa-miR-6866-5p, hsa-miR-2682-5p, hsa-miR-3116, hsa-miR-4801, hsa-miR-8053, hsa-miR-3675-5p, hsa-miR-197-5p, hsa-miR-519c-3p, hsa-miR-6810-5p, hsa-miR-4500, hsa-miR-6867-3p, hsa-miR-3692-3p, hsa-miR-200b-3p, hsa-miR-6739-5p, hsa-miR-1243, hsa-miR-3148, hsa-miR-455-3p, hsa-miR-548f-5p, hsa-miR-6779-5p, hsa-miR-4696, hsa-let-7c-3p,
hsa-miR-4705, hsa-miR-548t-5p, hsa-miR-664b-3p, hsa-miR-517-5p, hsa-miR-4527, hsa-miR-1267, hsa-miR-1236-3p, hsa-miR-3919, hsa-miR-5088-3p, hsa-miR-627-3p, hsa-miR-548ah-5p, hsa-miR-3136-5p, hsa-miR-3189-5p, hsa-miR-6510-3p, hsa-miR-5011-5p, hsa-miR-4295, hsa-miR-3910, hsa-miR-649, hsa-miR-373-5p, hsa-miR-548n, hsa-miR-148b-3p, hsa-miR-141-5p, hsa-miR-19a-5p, hsa-miR-4712-5p, hsa-miR-155-5p,
hsa-miR-4776-5p, hsa-miR-6757-5p, hsa-miR-363-3p, hsa-miR-6732-3p, hsa-miR-4725-5p, hsa-miR-3124-3p, hsa-miR-1252-3p, hsa-miR-523-5p, hsa-miR-6758-5p, hsa-miR-6878-5p, hsa-miR-3918, hsa-miR-1178-3p, hsa-miR-4657, hsa-miR-320a-3p, hsa-miR-5047, hsa-miR-499a-5p, hsa-miR-6843-3p, hsa-miR-4739, hsa-miR-1324, hsa-miR-5589-5p, hsa-miR-552-3p, hsa-miR-642b-5p, hsa-miR-640, hsa-miR-10b-3p, hsa-miR-6791-3p,
hsa-miR-7158-3p, hsa-miR-1321, hsa-miR-3914, hsa-miR-423-3p, hsa-miR-4652-3p, hsa-miR-3180-5p, hsa-miR-550b-2-5p, hsa-miR-3622b-5p, hsa-miR-6797-5p, hsa-miR-506-5p, hsa-miR-619-5p, hsa-miR-8057, hsa-miR-4486, hsa-miR-548b-5p, hsa-miR-3134, hsa-miR-6765-5p, hsa-miR-1273h-3p, hsa-miR-192-5p, hsa-miR-320e, hsa-miR-15b-5p, hsa-miR-6793-3p, hsa-miR-548d-5p, hsa-miR-6089, hsa-let-7a-5p, hsa-miR-34b-5p,
hsa-miR-545-5p, hsa-miR-4781-3p, hsa-miR-618, hsa-miR-2117, hsa-miR-92a-1-5p, hsa-miR-4685-5p, hsa-miR-513b-3p, hsa-miR-196a-3p, hsa-miR-1203, hsa-miR-4659a-5p, hsa-miR-23a-3p, hsa-miR-370-3p, hsa-miR-1287-5p, hsa-miR-3168, hsa-miR-6856-5p, hsa-miR-5591-5p, hsa-miR-648, hsa-miR-4267, hsa-miR-513a-5p, hsa-miR-4783-3p, hsa-miR-507, hsa-miR-6165, hsa-miR-6884-5p, hsa-miR-3199, hsa-miR-6513-3p,
hsa-miR-548p, hsa-miR-4750-3p, hsa-miR-5698, hsa-miR-6872-3p, hsa-miR-8082, hsa-miR-2116-3p, hsa-miR-4708-5p, hsa-miR-1247-3p, hsa-miR-8071, hsa-miR-5092, hsa-miR-142-3p, hsa-miR-6747-3p, hsa-miR-877-5p, hsa-miR-5694, hsa-miR-767-3p, hsa-miR-3152-5p, hsa-miR-5687, hsa-miR-302d-3p, hsa-miR-6808-5p, hsa-miR-4646-5p, hsa-miR-450a-1-3p, hsa-miR-3165, hsa-miR-4529-3p, hsa-miR-1229-3p, hsa-miR-6128,
hsa-miR-519b-3p, hsa-miR-371b-5p, hsa-miR-4451, hsa-miR-6879-5p, hsa-miR-4694-3p, hsa-miR-636, hsa-miR-4678, hsa-miR-5681b, hsa-miR-656-3p, hsa-miR-324-5p, hsa-miR-4252, hsa-miR-3166, hsa-miR-4659b-5p, hsa-miR-4762-5p, hsa-miR-222-3p, hsa-miR-1301-3p, hsa-miR-214-3p, hsa-miR-1910-3p, hsa-miR-30a-3p, hsa-miR-770-5p, hsa-miR-6738-5p, hsa-miR-520h, hsa-miR-7853-5p, hsa-miR-889-5p, hsa-miR-4774-5p,
hsa-miR-3611, hsa-miR-31-5p, hsa-miR-4511, hsa-miR-4761-3p, hsa-miR-30e-3p, hsa-miR-4770, hsa-miR-6818-3p, hsa-miR-8055, hsa-miR-376c-5p, hsa-miR-4535, hsa-miR-374a-3p, hsa-miR-548g-5p, hsa-miR-5194, hsa-miR-631, hsa-miR-4643, hsa-miR-4781-5p, hsa-miR-4477b, hsa-miR-6772-5p, hsa-miR-4727-5p, hsa-miR-96-5p, hsa-miR-5189-5p, hsa-miR-4537, hsa-miR-744-3p, hsa-miR-3617-3p, hsa-miR-1911-3p,
hsa-miR-548ah-3p, hsa-miR-612, hsa-miR-4683, hsa-miR-6848-3p, hsa-miR-205-3p, hsa-miR-4789-5p, hsa-miR-29b-3p, hsa-miR-4689, hsa-miR-3689c, hsa-miR-382-3p, hsa-miR-6070, hsa-miR-4448, hsa-miR-4521, hsa-miR-4672, hsa-miR-543, hsa-miR-1279, hsa-miR-181c-3p, hsa-miR-4433a-5p, hsa-miR-4533, hsa-miR-5009-5p, hsa-miR-513c-5p, hsa-miR-4768-5p, hsa-miR-766-5p, hsa-miR-130b-5p, hsa-miR-624-3p,
hsa-miR-194-5p, hsa-miR-4693-5p, hsa-miR-3681-3p, hsa-miR-7162-3p, hsa-miR-106a-5p, hsa-miR-6748-3p, hsa-miR-3117-5p, hsa-miR-106b-5p, hsa-miR-554, hsa-miR-642b-3p, hsa-miR-6805-5p, hsa-miR-4279, hsa-miR-1246, hsa-miR-5100, hsa-miR-1208, hsa-miR-208b-3p, hsa-miR-4753-3p, hsa-miR-653-5p, hsa-miR-5701, hsa-miR-548j-5p, hsa-miR-6511a-5p, hsa-miR-361-3p, hsa-miR-7844-5p, hsa-miR-147a, hsa-miR-7847-3p,
hsa-miR-761, hsa-miR-425-5p, hsa-miR-23b-5p, hsa-miR-23a-5p, hsa-miR-615-3p, hsa-miR-191-5p, hsa-miR-3143, hsa-miR-6787-5p, hsa-miR-3188, hsa-miR-4768-3p, hsa-miR-1909-3p, hsa-miR-5683, hsa-miR-548av-3p, hsa-miR-3680-5p, hsa-miR-874-5p, hsa-miR-193b-3p, hsa-miR-1261, hsa-miR-378a-3p, hsa-miR-2681-5p, hsa-miR-1182, hsa-miR-4688, hsa-miR-6515-5p, hsa-miR-4798-5p, hsa-miR-802, hsa-miR-4466,
hsa-miR-3147, hsa-miR-342-5p, hsa-miR-425-3p, hsa-miR-6748-5p, hsa-miR-4520-2-3p, hsa-miR-4425, hsa-miR-3149, hsa-miR-19b-2-5p, hsa-miR-411-5p, hsa-miR-4720-3p, hsa-miR-548c-5p, hsa-miR-4731-5p, hsa-miR-4287, hsa-miR-331-3p, hsa-miR-503-5p, hsa-miR-4635, hsa-miR-367-5p, hsa-miR-548h-5p, hsa-miR-6716-5p, hsa-miR-6820-3p, hsa-miR-516b-3p, hsa-miR-6816-3p, hsa-miR-4514, hsa-miR-8061, hsa-miR-4330,
hsa-miR-93-3p, hsa-miR-4695-5p, hsa-miR-548am-3p, hsa-miR-4258, hsa-miR-6889-3p, hsa-miR-7110-3p, hsa-miR-548az-5p, hsa-miR-4478, hsa-miR-3620-3p, hsa-miR-381-3p, hsa-miR-5571-5p, hsa-miR-4797-5p, hsa-miR-6506-5p, hsa-miR-6880-5p, hsa-miR-599, hsa-miR-4509, hsa-miR-6799-5p, hsa-miR-764, hsa-miR-6883-5p, hsa-miR-96-3p, hsa-miR-659-3p, hsa-miR-4674, hsa-miR-6890-3p, hsa-miR-7160-5p, hsa-miR-5186,
hsa-miR-548av-5p, hsa-miR-4669, hsa-miR-374a-5p, hsa-miR-3175, hsa-miR-8070, hsa-miR-6753-5p, hsa-miR-527, hsa-miR-136-5p, hsa-miR-1285-3p, hsa-miR-1245a, hsa-miR-5191, hsa-miR-32-3p, hsa-miR-5192, hsa-miR-568, hsa-miR-4725-3p, hsa-miR-520a-5p, hsa-miR-3666, hsa-miR-1292-3p, hsa-miR-5006-3p, hsa-miR-204-3p, hsa-miR-3187-5p, hsa-miR-4524a-3p, hsa-miR-557, hsa-miR-877-3p, hsa-miR-6776-5p,
hsa-miR-1251-3p, hsa-miR-4513, hsa-miR-4424, hsa-miR-548aw, hsa-miR-6854-5p, hsa-miR-3173-3p, hsa-miR-6720-3p, hsa-miR-500b-5p, hsa-miR-580-3p, hsa-miR-4668-5p, hsa-miR-4329, hsa-miR-6794-5p, hsa-miR-2053, hsa-miR-198, hsa-miR-6743-5p, hsa-miR-875-3p, hsa-miR-4699-3p, hsa-miR-3680-3p, hsa-miR-7162-5p, hsa-miR-4778-5p, hsa-miR-4681, hsa-miR-4525, hsa-miR-6721-5p, hsa-miR-3122, hsa-miR-552-5p,
hsa-miR-2116-5p, hsa-miR-4474-5p, hsa-miR-887-5p, hsa-miR-4502, hsa-miR-4697-5p, hsa-miR-7157-5p, hsa-miR-5684, hsa-miR-665, hsa-miR-133a-5p, hsa-miR-548as-3p, hsa-miR-5681a, hsa-miR-6726-5p, hsa-miR-6720-5p, hsa-miR-6855-5p, hsa-miR-148b-5p, hsa-miR-4436a, hsa-miR-558, hsa-miR-7154-3p, hsa-let-7b-5p, hsa-miR-3164, hsa-miR-767-5p, hsa-miR-607, hsa-miR-4447, hsa-miR-6873-5p, hsa-miR-518e-5p,
hsa-miR-342-3p, hsa-let-7a-2-3p, hsa-miR-588, hsa-miR-504-3p, hsa-miR-4733-5p, hsa-miR-4326, hsa-miR-561-3p, hsa-miR-197-3p, hsa-miR-5010-5p, hsa-miR-134-5p, hsa-miR-922, hsa-miR-8080, hsa-miR-4299, hsa-miR-3120-3p, hsa-miR-7843-3p, hsa-miR-20b-3p, hsa-miR-379-3p, hsa-miR-539-5p, hsa-miR-3691-3p, hsa-miR-655-3p, hsa-miR-625-5p, hsa-miR-4699-5p, hsa-miR-6881-3p, hsa-miR-7161-5p, hsa-miR-373-3p,
hsa-miR-548ay-5p, hsa-miR-3161, hsa-miR-486-3p, hsa-miR-4436b-5p, hsa-miR-4303, hsa-miR-760, hsa-miR-6827-5p, hsa-miR-4761-5p, hsa-miR-7150, hsa-miR-5000-5p, hsa-miR-2114-5p, hsa-miR-452-3p, hsa-miR-6512-3p, hsa-miR-370-5p, hsa-miR-1227-3p, hsa-miR-4493, hsa-miR-484, hsa-miR-146a-5p, hsa-miR-4749-5p, hsa-miR-296-3p, hsa-miR-27b-3p, hsa-miR-18a-3p, hsa-miR-3679-3p, hsa-miR-4487, hsa-miR-466,
hsa-miR-129-5p, hsa-miR-6752-3p, hsa-miR-3915, hsa-miR-4503, hsa-miR-362-3p, hsa-miR-6756-3p, hsa-miR-199b-5p, hsa-miR-362-5p, hsa-miR-4796-3p, hsa-miR-1249-5p, hsa-miR-3130-3p, hsa-miR-193a-3p, hsa-miR-5189-3p, hsa-miR-510-5p, hsa-miR-376a-5p, hsa-miR-6785-5p, hsa-miR-8084, hsa-miR-585-5p, hsa-miR-585-3p, hsa-miR-642a-3p, hsa-miR-449a, hsa-miR-511-5p, hsa-miR-1237-5p, hsa-miR-25-3p, hsa-miR-502-3p,
hsa-miR-7155-5p, hsa-miR-4300, hsa-miR-4763-3p, hsa-miR-30d-5p, hsa-miR-7107-5p, hsa-miR-301b-3p, hsa-miR-1268b, hsa-miR-6859-5p, hsa-miR-548aa, hsa-miR-1910-5p, hsa-miR-6857-5p, hsa-miR-24-1-5p, hsa-miR-1224-5p, hsa-miR-598-5p, hsa-miR-3667-5p, hsa-miR-6871-3p, hsa-miR-4783-5p, hsa-miR-520d-3p, hsa-miR-6499-3p, hsa-miR-186-3p, hsa-miR-196a-5p, hsa-miR-2467-3p, hsa-miR-3689b-3p, hsa-miR-4713-5p, hsa-miR-5585-5p,
hsa-miR-548a-5p, hsa-miR-212-5p, hsa-miR-4744, hsa-miR-4691-5p, hsa-miR-6766-3p, hsa-miR-3975, hsa-miR-6887-3p, hsa-miR-6739-3p, hsa-miR-4277, hsa-miR-4665-5p, hsa-miR-6816-5p, hsa-miR-126-3p, hsa-miR-3689a-3p, hsa-miR-6833-3p, hsa-miR-548z, hsa-miR-153-3p, hsa-miR-17-5p, hsa-miR-8052, hsa-miR-4774-3p, hsa-miR-6891-5p, hsa-miR-1307-3p, hsa-miR-302d-5p, hsa-miR-4677-5p, hsa-miR-6745, hsa-miR-6792-3p,
hsa-miR-6764-5p, hsa-miR-302f, hsa-miR-6769a-5p, hsa-miR-3529-3p, hsa-miR-210-5p, hsa-miR-4465, hsa-miR-4802-3p, hsa-miR-99b-5p, hsa-miR-4306, hsa-miR-376b-5p, hsa-miR-429, hsa-miR-6729-3p, hsa-miR-548s, hsa-miR-181a-2-3p, hsa-miR-34b-3p, hsa-miR-4430, hsa-miR-4476, hsa-miR-383-3p, hsa-miR-452-5p, hsa-miR-6086, hsa-miR-4260, hsa-miR-6807-5p, hsa-miR-5006-5p, hsa-miR-519a-5p, hsa-miR-590-3p,
hsa-miR-3940-5p, hsa-miR-4266, hsa-miR-511-3p, hsa-miR-4291, hsa-miR-6877-3p, hsa-miR-6853-3p, hsa-miR-324-3p, hsa-miR-410-3p, hsa-miR-7-1-3p, hsa-miR-589-3p, hsa-miR-6730-5p, hsa-miR-377-5p, hsa-miR-1908-5p, hsa-miR-759, hsa-miR-128-3p, hsa-miR-93-5p, hsa-miR-4328, hsa-miR-512-5p, hsa-miR-92b-3p, hsa-miR-1827, hsa-miR-6077, hsa-miR-1207-5p, hsa-miR-520f-3p, hsa-miR-3065-5p, hsa-miR-505-5p,
hsa-miR-520f-5p, hsa-miR-6834-5p, hsa-miR-5197-5p, hsa-miR-20a-3p, hsa-miR-3179, hsa-miR-620, hsa-miR-3141, hsa-miR-4446-5p, hsa-miR-1237-3p, hsa-miR-138-1-3p, hsa-miR-124-3p, hsa-miR-548ac, hsa-miR-485-3p, hsa-miR-1-3p, hsa-miR-8079, hsa-miR-6731-5p, hsa-miR-8081, hsa-miR-548b-3p, hsa-miR-6734-3p, hsa-miR-651-3p, hsa-miR-873-3p, hsa-miR-450a-2-3p, hsa-miR-548ab, hsa-miR-125b-5p, hsa-miR-4638-5p,
hsa-miR-4660, hsa-miR-548ae-3p, hsa-miR-4703-5p, hsa-miR-3916, hsa-miR-3943, hsa-miR-450a-5p, hsa-miR-548am-5p, hsa-miR-4802-5p, hsa-miR-148a-3p, hsa-miR-4458, hsa-miR-3667-3p, hsa-miR-6773-3p, hsa-miR-2861, hsa-miR-510-3p, hsa-miR-377-3p, hsa-miR-2355-3p, hsa-miR-5001-3p, hsa-miR-4311, hsa-miR-548j-3p, hsa-miR-1343-5p, hsa-miR-4797-3p, hsa-miR-5093, hsa-miR-3157-5p, hsa-miR-211-5p, hsa-miR-149-5p,
hsa-miR-519b-5p, hsa-miR-519c-5p, hsa-miR-6501-3p, hsa-miR-6759-3p, hsa-miR-4718, hsa-miR-214-5p, hsa-miR-663a, hsa-miR-6871-5p, hsa-miR-6790-3p, hsa-miR-7161-3p, hsa-miR-1283, hsa-miR-5587-3p, hsa-miR-4722-3p, hsa-miR-6500-3p, hsa-miR-34a-3p, hsa-miR-4663, hsa-miR-573, hsa-miR-491-5p, hsa-miR-6888-3p, hsa-miR-130b-3p, hsa-miR-188-3p, hsa-miR-6894-3p, hsa-miR-548x-5p, hsa-miR-525-5p, hsa-miR-488-3p,
hsa-miR-184, hsa-miR-6852-5p, hsa-miR-6830-3p, hsa-miR-3978, hsa-miR-520c-3p, hsa-miR-130a-5p, hsa-miR-545-3p, hsa-miR-1271-5p, hsa-miR-4645-3p, hsa-miR-301a-3p, hsa-miR-6505-3p, hsa-miR-1226-3p, hsa-miR-1270, hsa-miR-363-5p, hsa-miR-219b-3p, hsa-miR-6771-3p, hsa-miR-4684-5p, hsa-miR-7-2-3p, hsa-miR-4304, hsa-miR-203b-3p, hsa-miR-5011-3p, hsa-miR-576-3p, hsa-miR-365b-3p, hsa-miR-539-3p, hsa-miR-1303,
hsa-miR-361-5p, hsa-miR-1281, hsa-miR-4784, hsa-miR-8087, hsa-miR-1-5p, hsa-miR-4472, hsa-miR-4692, hsa-miR-5692c, hsa-miR-150-5p, hsa-miR-23b-3p, hsa-miR-1538, hsa-miR-4284, hsa-miR-4677-3p, hsa-miR-7109-3p, hsa-miR-3973, hsa-miR-548k, hsa-miR-598-3p, hsa-miR-6088, hsa-miR-143-3p, hsa-miR-6827-3p, hsa-miR-941, hsa-miR-3685, hsa-miR-16-1-3p, hsa-miR-33a-5p, hsa-miR-4742-5p,
hsa-miR-8060, hsa-miR-6823-5p, hsa-miR-500a-3p, hsa-miR-6754-5p, hsa-miR-1185-2-3p, hsa-miR-548y, hsa-miR-3929, hsa-miR-6851-5p, hsa-miR-1266-3p, hsa-miR-202-3p, hsa-miR-4491, hsa-miR-671-5p, hsa-miR-6505-5p, hsa-miR-5009-3p, hsa-miR-3145-5p, hsa-miR-382-5p, hsa-miR-146a-3p, hsa-miR-16-5p, hsa-miR-302a-3p, hsa-miR-4766-5p, hsa-miR-6844, hsa-miR-3689d, hsa-miR-4253, hsa-miR-29a-5p, hsa-miR-544b,
hsa-miR-149-3p, hsa-miR-6830-5p, hsa-miR-155-3p, hsa-miR-1288-5p, hsa-miR-6845-5p, hsa-miR-1297, hsa-miR-1238-3p, hsa-miR-20b-5p, hsa-miR-192-3p, hsa-miR-5692a, hsa-miR-4655-5p, hsa-miR-4679, hsa-miR-26b-5p, hsa-miR-330-5p, hsa-miR-1183, hsa-miR-7-5p, hsa-miR-6736-5p, hsa-miR-122-3p, hsa-miR-514a-5p, hsa-miR-4782-3p, hsa-miR-3074-3p, hsa-miR-3127-3p, hsa-miR-4748, hsa-miR-1323, hsa-miR-4463,
hsa-miR-1255a, hsa-miR-520g-5p, hsa-miR-1250-3p, hsa-miR-1277-5p, hsa-miR-6511b-5p, hsa-let-7g-3p, hsa-miR-367-3p, hsa-miR-200a-5p, hsa-miR-6131, hsa-miR-548ax, hsa-miR-548at-3p, hsa-miR-921, hsa-miR-30c-1-3p, hsa-miR-519e-5p, hsa-miR-765, hsa-miR-3606-3p, hsa-miR-365a-5p, hsa-miR-376a-3p, hsa-let-7d-5p, hsa-miR-375-3p, hsa-miR-6798-5p, hsa-miR-383-5p, hsa-miR-7152-5p, hsa-miR-135a-5p, hsa-miR-5702,
hsa-miR-6875-3p, hsa-miR-300, hsa-miR-1260b, hsa-miR-1286, hsa-miR-140-3p, hsa-miR-6861-5p, hsa-miR-6722-5p, hsa-miR-19b-1-5p, hsa-miR-3064-3p, hsa-miR-3153, hsa-miR-6130, hsa-miR-592, hsa-miR-340-3p, hsa-miR-6736-3p, hsa-miR-3911, hsa-miR-593-3p, hsa-miR-302a-5p, hsa-miR-4433b-3p, hsa-miR-6862-3p, hsa-miR-520g-3p, hsa-miR-181c-5p, hsa-miR-4467, hsa-miR-3121-5p, hsa-miR-606, hsa-miR-3677-5p,
hsa-miR-4789-3p, hsa-miR-4507, hsa-miR-488-5p, hsa-miR-3619-5p, hsa-miR-4758-3p, hsa-miR-7515, hsa-miR-3908, hsa-miR-8089, hsa-miR-6840-3p, hsa-miR-4450, hsa-miR-5680, hsa-miR-4524a-5p, hsa-miR-302e, hsa-miR-6890-5p, hsa-miR-146b-5p, hsa-miR-4269, hsa-miR-372-5p, hsa-miR-584-3p, hsa-let-7i-5p, hsa-miR-6895-5p, hsa-miR-3135b, hsa-miR-200c-3p, hsa-miR-6770-5p, hsa-miR-4724-5p, hsa-miR-100-5p,
hsa-miR-329-5p, hsa-miR-1180-3p, hsa-miR-30c-2-3p, hsa-miR-133a-3p, hsa-miR-548bb-5p, hsa-miR-6792-5p, hsa-miR-6819-3p, hsa-miR-6865-3p, hsa-miR-4638-3p, hsa-miR-339-5p, hsa-miR-6818-5p, hsa-miR-208a-5p, hsa-miR-365a-3p, hsa-miR-1205, hsa-miR-4800-5p, hsa-let-7f-5p, hsa-miR-3658, hsa-miR-6741-3p, hsa-miR-4728-5p, hsa-miR-34c-3p, hsa-miR-8076, hsa-miR-4488, hsa-miR-6807-3p, hsa-miR-216b-5p, hsa-miR-548u,
hsa-miR-1293, hsa-miR-219a-5p, hsa-miR-6836-3p, hsa-miR-4766-3p, hsa-miR-193b-5p, hsa-miR-329-3p, hsa-miR-16-2-3p, hsa-miR-4708-3p, hsa-miR-3913-5p, hsa-miR-10b-5p, hsa-miR-6771-5p, hsa-miR-4429, hsa-miR-188-5p, hsa-miR-208b-5p, hsa-miR-4484, hsa-miR-4756-5p, hsa-miR-4485-5p, hsa-miR-658, hsa-miR-3661, hsa-miR-449b-3p, hsa-miR-5007-5p, hsa-miR-4716-3p, hsa-miR-5591-3p, hsa-miR-3137, hsa-miR-518d-5p,
hsa-miR-567, hsa-miR-3942-5p, hsa-miR-6826-3p, hsa-miR-216a-3p, hsa-miR-3184-5p, hsa-miR-6511b-3p, hsa-miR-6069, hsa-miR-133b, hsa-miR-548v, hsa-miR-320c, hsa-miR-5002-5p, hsa-miR-938, hsa-miR-5003-5p, hsa-miR-3692-5p, hsa-miR-6090, hsa-miR-6828-5p, hsa-miR-4685-3p, hsa-miR-3662, hsa-miR-1200, hsa-miR-1193, hsa-miR-3928-3p, hsa-miR-5586-5p, hsa-miR-30a-5p, hsa-miR-548ap-5p, hsa-miR-659-5p,
hsa-miR-378a-5p, hsa-miR-3156-3p, hsa-miR-1825, hsa-miR-548h-3p, hsa-miR-3140-3p, hsa-miR-3936, hsa-miR-6874-3p, hsa-miR-7156-5p, hsa-miR-8054, hsa-miR-1184, hsa-miR-3125, hsa-miR-3171, hsa-miR-6715b-5p, hsa-miR-939-3p, hsa-miR-6783-3p, hsa-miR-25-5p, hsa-miR-211-3p, hsa-miR-320b, hsa-miR-126-5p, hsa-miR-374b-5p, hsa-miR-548ar-5p, hsa-miR-6509-5p, hsa-miR-3671, hsa-miR-548e-3p, hsa-miR-3664-5p,
hsa-miR-6875-5p, hsa-miR-7151-3p, hsa-miR-499a-3p, hsa-miR-4776-3p, hsa-miR-6832-5p, hsa-miR-4668-3p, hsa-miR-3664-3p, hsa-miR-3118, hsa-let-7f-2-3p, hsa-miR-766-3p, hsa-miR-22-3p, hsa-miR-212-3p, hsa-miR-3180-3p, hsa-miR-5089-5p, hsa-miR-6074, hsa-miR-421, hsa-miR-519d-3p, hsa-miR-30e-5p, hsa-miR-3681-5p, hsa-miR-939-5p, hsa-miR-185-5p, hsa-miR-548ak, hsa-miR-6715a-3p, hsa-miR-30b-5p, hsa-miR-2392,
hsa-miR-6727-3p, hsa-miR-203a-3p, hsa-miR-942-5p, hsa-miR-4676-5p, hsa-miR-516b-5p, hsa-miR-6503-5p, hsa-miR-3123, hsa-miR-661, hsa-miR-4522, hsa-miR-3163, hsa-miR-5688, hsa-miR-181b-5p, hsa-miR-548aj-3p, hsa-miR-6744-5p, hsa-miR-5004-3p, hsa-miR-30b-3p, hsa-miR-95-5p, hsa-miR-633, hsa-miR-4251, hsa-miR-1304-3p, hsa-miR-3154, hsa-miR-136-3p, hsa-miR-6795-3p, hsa-miR-4647, hsa-miR-4680-5p,
hsa-miR-623, hsa-miR-4773, hsa-miR-8063, hsa-miR-3921, hsa-miR-372-3p, hsa-miR-6784-3p, hsa-miR-302c-3p, hsa-miR-3663-5p, hsa-miR-5700, hsa-miR-7703, hsa-miR-1470, hsa-miR-3180, hsa-miR-6780a-3p, hsa-miR-1913, hsa-miR-569, hsa-miR-924, hsa-miR-4760-5p, hsa-miR-548aq-3p, hsa-miR-6883-3p, hsa-miR-4719, hsa-miR-1268a, hsa-miR-7705, hsa-miR-4438, hsa-miR-4524b-5p, hsa-miR-3686,
hsa-miR-371a-5p, hsa-miR-8073, hsa-miR-6836-5p, hsa-miR-3616-5p, hsa-miR-1185-1-3p, hsa-miR-6821-3p, hsa-miR-10a-5p, hsa-miR-4726-3p, hsa-miR-6740-5p, hsa-miR-3158-5p, hsa-miR-6769b-5p, hsa-miR-30c-5p, hsa-miR-597-3p, hsa-miR-493-5p, hsa-miR-6509-3p, hsa-miR-4273, hsa-miR-4717-3p, hsa-miR-4434, hsa-miR-500a-5p, hsa-miR-202-5p, hsa-miR-6849-5p, hsa-miR-515-5p, hsa-miR-495-5p, hsa-miR-4747-5p, hsa-miR-5195-3p,
hsa-miR-4738-5p, hsa-miR-33a-3p, hsa-miR-1273h-5p, hsa-miR-6782-3p, hsa-miR-548e-5p, hsa-miR-27a-3p, hsa-miR-4477a, hsa-miR-8485, hsa-miR-3120-5p, hsa-miR-6516-5p, hsa-miR-3928-5p, hsa-miR-3194-5p, hsa-miR-1269a, hsa-miR-7855-5p, hsa-miR-548f-3p, hsa-miR-4433a-3p, hsa-miR-6888-5p, hsa-miR-4706, hsa-miR-4445-5p, hsa-miR-6755-3p, hsa-miR-920, hsa-miR-6811-5p, hsa-miR-6780a-5p, hsa-miR-374c-5p, hsa-miR-3190-5p,
hsa-miR-4423-5p, hsa-miR-451b, hsa-miR-7154-5p, hsa-miR-3126-5p, hsa-miR-3925-5p, hsa-miR-298, hsa-miR-506-3p, hsa-miR-6768-5p, hsa-miR-3121-3p, hsa-miR-4666a-5p, hsa-miR-1343-3p, hsa-miR-15a-5p, hsa-miR-4749-3p, hsa-miR-4259, hsa-miR-4313, hsa-miR-216a-5p, hsa-miR-6763-5p, hsa-miR-4700-3p, hsa-miR-548au-5p, hsa-miR-6867-5p, hsa-miR-143-5p, hsa-miR-6762-5p, hsa-miR-6886-3p, hsa-miR-6868-3p, hsa-miR-5590-3p,
hsa-miR-6767-3p, hsa-miR-4751, hsa-miR-200a-3p, hsa-miR-6793-5p, hsa-miR-4735-5p, hsa-miR-1915-3p, hsa-miR-4731-3p, hsa-miR-6873-3p, hsa-miR-29b-1-5p, hsa-miR-5008-5p, hsa-miR-125a-3p, hsa-miR-518f-5p, hsa-miR-182-5p, hsa-miR-1304-5p, hsa-miR-6876-5p, hsa-miR-487a-3p, hsa-miR-4483, hsa-miR-6132, hsa-miR-6809-5p, hsa-miR-485-5p, hsa-miR-1262, hsa-miR-20a-5p, hsa-miR-320d, hsa-miR-4516, hsa-miR-6834-3p,
hsa-miR-3174, hsa-miR-650, hsa-miR-4435, hsa-miR-6780b-5p, hsa-miR-513a-3p, hsa-miR-6796-3p, hsa-miR-4755-5p, hsa-miR-5697, hsa-miR-7113-3p, hsa-miR-208a-3p, hsa-miR-3133, hsa-miR-6849-3p, hsa-miR-4695-3p, hsa-miR-6733-5p, hsa-miR-9-5p, hsa-miR-6847-3p, hsa-miR-345-5p, hsa-miR-6127, hsa-miR-524-5p, hsa-miR-3187-3p, hsa-miR-138-5p, hsa-miR-6759-5p, hsa-miR-3941, hsa-miR-513c-3p, hsa-miR-4524b-3p,
hsa-miR-3196, hsa-miR-1224-3p, hsa-miR-6514-3p, hsa-miR-4455, hsa-miR-219a-1-3p, hsa-miR-221-5p, hsa-miR-6738-3p, hsa-miR-196b-5p, hsa-miR-24-2-5p, hsa-miR-548bb-3p, hsa-miR-4711-3p, hsa-miR-708-5p, hsa-miR-4755-3p, hsa-miR-5584-3p, hsa-miR-2276-3p, hsa-miR-6811-3p, hsa-miR-1275, hsa-miR-5585-3p, hsa-miR-6829-3p, hsa-miR-4426, hsa-miR-204-5p, hsa-miR-6788-5p, hsa-miR-6133, hsa-miR-6806-3p, hsa-miR-4709-5p,
hsa-miR-5196-5p, hsa-miR-3674, hsa-miR-934, hsa-miR-449b-5p, hsa-miR-331-5p, hsa-miR-3934-3p, hsa-miR-2110, hsa-miR-4667-5p, hsa-miR-483-5p, hsa-miR-4443, hsa-miR-526b-5p, hsa-miR-301a-5p, hsa-miR-4480, hsa-miR-217-5p
